E2F3 (E2F transcription factor 3)
Homo sapiens, ChEA3 tissue library, fibroblast

Content: genes co-expressed with the factor in samples of this tissue

Co-expressed genes (300):
KHDRBS1, JPT2, RCC2, CBX1, SMARCD1, DDX21, NUP205, NEMP1, RFWD3, HNRNPA3, ILF3, SMARCC1, MDC1, SUPT16H, JPH1, NUCLEOLIN, ANP32A, TICRR, PAICS, SERBP1, BUB1, AFDN, NUP153, NDC1, CDC25A,
MCM4, PARP1, ARHGAP19, BUB1B, HNRNPM, XPO5, LRP8, ZBED4, NAP1L1, HNRNPAB, HNRNPA1, CNOT1, RRP1B, CBX2, HNRNPA2B1, WBP11, IGF2BP3, IGF2BP1, LARP1, CAD, SEPHS1, HNRNPD, ESPL1, TTLL4, FANCI,
DSG2, NUS1, RNF44, HSPD1, SMC1A, XPO1, CTCF, CBL, NASP, ORC1, KLHL23, SSRP1, CPSF7, NCAPG2, MEX3A, DTL, PTBP1, HMGB3, NLN, TOMM20, NUP188, SINHCAF, NOLC1, RP5-862P8.2, DEPDC1B,
HSP90AB1, AIF1L, SYNCRIP, RBM12, TAF4B, PTPRF, POLA1, VANGL2, LMNB1, PPM1G, URB2, MED14, LIN28B, NSUN2, ZMYM3, CEP85, CHAF1A, LPCAT1, SF1, HNRNPU, DUSP16, NUP210, SLC16A1, TCOF1, PPP1CC,
SRRM2, AHCTF1, MYCN, TMPO, MCM6, IPO5, DDX11, PROSER1, COCH, STK26, KPNB1, MYEF2, SRPK1, HNRNPK, HOOK1, MCM3, USP10, CXADR, HIC2, AP1M2, MLEC, POLR3G, TDRP, TWNK, TRIM24,
PPAT, PSIP1, COBL, LRATD2, PAWR, EP400, CDCA7L, CDCA7, ERCC6L, RPS6KA1, IPO7, CAMKV, FANCA, CCDC88C, NCAPD2, ZIC2, UBE2K, EPB41, NCAPD3, F11R, WDHD1, VRTN, KHSRP, USP44, GINS1,
LRRN1, MBTD1, QSOX2, XPO7, CDCA5, G3BP2, PRKDC, ENTR1, RAD21, CENPF, SMARCA5, SF3A1, AGPAT5, FUS, CTPS1, LIN28A, PNN, HNRNPL, PODXL, SLC45A3, L1TD1, SNRNP200, KIF2A, KDM1A, NUP160,
FGFR2, JARID2, CCNJ, ATP11A, SLC5A6, PHC1, GPC4, GLDC, CHML, BLM, SRSF1, DCAF1, ARPP19, TCF3, DIAPH1, EPCAM, TERF1, PPRC1, CRIPTO, MAP7, SELENOI, TIMELESS, MCM10, MAL2, PLK4,
PROM1, PTBP3, ANAPC1, BEND4, KIF15, UGT3A2, TRIM28, GPR27, SLC7A3, ESRP1, MTHFD1, NKAIN1, SALL2, DENND1C, TACC3, DHX9, MCMBP, CNMD, HAUS6, PAK1, CDK12, PELP1, PDCD11, CLDN6, RBM27,
ZNF204P, NBEAL2, MCM5, CKAP5, LSM14A, OXSR1, TRIM71, SACK1D, HSP90AA1, CIP2A, TPX2, SALL4, CSE1L, USP7, HMMR, EMB, PABPC1, ICE1, MSANTD3-TMEFF1, SLC29A1, CELSR3, CD24, SORD, DHFR, CKMT1B,
SMPDL3B, RAC3, EIF4G1, NALF2, NFRKB, PRRC2A, FAM169A, TC2N, TMEM125, UBA2, SYT6, PROKR1, FBL, MARCKSL1, TOP2A, CPVL, TUBB2B, CKMT1A, PBX2, TARDBP, PCDH1, RPRD1A, AKIRIN1, KNTC1, HTT,
IL17RD, KCNK5, HTR7, SCAF4, DSCC1, FGFBP3, NPM1, MAML1, TFAM, LSR, TUBB, SRRT, RIMS4, YTHDF1, IQGAP2, RRS1, MYBL2, UNG, TENT5B, SRSF2, GABRB3, AKAP1, ARID1A, LIG3, HASPIN
